SOX5 (Homo sapiens): relations recorded in MSigDB transcription factor motif sets

SOX5 controls expression of ACVR2A; ADRB2; ALDH1A2; AMFR; ANGPT1; ANK2; ANK3; ANKRD28; APBA1; ARFGEF1; ARHGAP15; ARMCX6; ATP6V1A; ATRNL1; AUTS2; B3GLCT; BCL11A; BIN3-IT1; BMT2; BNC2; BPTF; C21orf91; CAMK1G; CASC2; CBFA2T2.
SOX5 controls expression of CCNJ; CDR2L; CLIP2; CNOT7; COL4A5; COL4A6; COMMD3; CPEB4; CPNE1; CSRNP2; CTNNB1; DDX6; DENND2C; DENND4A; DEUP1; DHRS3; DHX40; DLG2; DLX1; DNAJC17; DTNA; DUSP5; DUSP6; E2F1; EBF1.
SOX5 controls expression of EHBP1; EIF4EBP2; ELAVL2; ELAVL4; EMCN; EML4; EN2; EPHB1; EPHB3; EPHB6; ERBB4; ESRRG; EVA1C; EXOSC2; FAM117B; FAM53B; FANCB; FBXO11; FCGBP; FGF9; FGFR2; FICD; FMNL3; FOSL2; FOXB1.
SOX5 controls expression of FOXP2; FST; FSTL1; G2E3; G3BP2; GLRX5; GPC4; GRHL2; H3-3B; HAPLN2; HBP1; HESX1; HHEX; HHIP; HOXA2; HOXA9; HOXB5; HOXC4; HS3ST1; HSD11B1; HTR3B; ID1; INHBA; INO80D; ISL1.
SOX5 controls expression of JAM3; KANK1; KAT6A; KDM5A; KERA; KIF20B; KLHL13; KLHL41; KRT14; KTN1; LDB1; LIM2; LINC03122; LMO3; LMO4; LRCH2; LRRN1; LRRTM3; LYZ; MAF; MAML3; MAPK14; MAPK3; MARK1; MGAT4C.
SOX5 controls expression of MIR503HG; MLLT6; MORC4; MOSPD2; MPPED2; MRC2; MSI2; MTCL2; MXI1; MYL3; MYLK; MYOT; NANOS1; NASP; NCAM1; NDNF; NFE2L2; NFIA; NFIB; NFIL3; NIPBL; NMBR; NOVA1; NPTX2; NR2C2.
SOX5 controls expression of NR4A1; NRP1; NTF3; OTUB1; PAG1; PAK1; PCDH7; PCSK2; PDZRN4; PELI2; PHF21A; PIM1; PITX1; PLCB1; POU3F4; POU4F1; PPM1B; PPM1D; PPP2R2B; PPP3R2; PRDM12; PREX2; PRICKLE3; PRPF18; PRSS12.
SOX5 controls expression of PTCH1; PTGR3; PUM1; PURA; RARB; RASSF2; RBBP4; RBFOX2; RBM47; RBMXL2; RCN1; RELT; RERE; RFTN2; RFX3; RHOB; RHOBTB1; RHOV; ROGDI; RPL23; RREB1; RSPH9; SALL3; SATB2; SEMA3A.
SOX5 controls expression of SEMA6A; SEMA6C; SERINC3; SESTD1; SKAP1; SKIDA1; SLC13A1; SLC35B1; SLITRK2; SOX2; SOX6; SPAG9; SPEF1; SPTAN1; SREK1; STAG2; STC1; TACSTD2; TBL1XR1; TCF12; TCF4; TFAP2B; TFDP2; TIAL1; TLX3.
SOX5 controls expression of TNKS2; TNPO3; TOB1; TP53; TRERF1; TRPM6; TSC22D3; TTC17; TUBB4A; TUG1; TWIST1; UBR5; UCK2; USP25; USP32; VAV3; VPS37A; VSIG1; WASL; WNK1; WRAP53; YPEL4; ZBED10P; ZBTB18; ZBTB2.
SOX5 controls expression of ZBTB8OS; ZC4H2; ZFYVE1; ZFYVE19; ZIC2; ZMYM2; ZNF362; ZNF365; ZNF385B; ZNF646; ZNF668.
SOX5 has its expression controlled by ALX1; BPTF; CBFA2T2; CBFA2T3; CEBPA; CEBPB; CUX1; ESRRA; FOXA1; FOXF2; FOXM1; FOXO4; GATA1; GATA3; GATA4; GATA6; GFI1; HAND1; HMGA1; HNF1A; HNF4A; HOXA4; IRF7; ITGAL; LEF1.
SOX5 has its expression controlled by LMO2; MAFG; MAZ; MECOM; MEF2A; MEIS1; MIF; MYB; MYOD1; NFE2L1; NKX2-1; NR2F2; NR3C1; OR5I1; PAX4; PGR; POU2F1; POU6F1; PRRX2; REL; RELA; REPIN1; RUNX1; RXRA; RXRB.
SOX5 has its expression controlled by SOX9; SP1; SPI1; SREBF1; SRY; TAL1; TBP; TCF12; TCF3; TCF4; TFAP2A; TFAP2C; TP53; TRAF4; UBP1; VDR; VSX1; ZEB1.